# phosphoglycerate dehydrogenase activity

Organism: Saccharomyces cerevisiae S288C
Source: Gene Ontology annotations
Aspect: molecular function
Evidence codes: ISS sequence or structural similarity; NAS non-traceable author statement; RCA reviewed computational analysis

Catalysis of the reaction: 3-phosphoglycerate + NAD+ = 3-phosphohydroxypyruvate + NADH + H+.

Genes annotated directly (3):
- SER3 (phosphoglycerate dehydrogenase SER3): enables, RCA (part of serine family amino acid biosynthetic process; occurs in cytosol; has input NAD(1-); has input 3-phosphonato-D-glycerate(3-); has output hydron); RCA (part of L-serine biosynthetic process; occurs in cytosol; has input NAD(1-); has input 3-phosphonato-D-glycerate(3-); has output hydron)
- SER33 (phosphoglycerate dehydrogenase SER33): enables, RCA (part of serine family amino acid biosynthetic process; occurs in cytosol; has input NAD(1-); has input 3-phosphonato-D-glycerate(3-); has output hydron); RCA (part of L-serine biosynthetic process; occurs in cytosol; has input NAD(1-); has input 3-phosphonato-D-glycerate(3-); has output hydron)
- YGL185C (putative hydroxyacid dehydrogenase): enables, ISS PMID:12525494

Complexes and other annotated entities (1):
- SESAME metabolic enzyme complex: enables, NAS PMID:26527276

Identifier: GO:0004617
Parent terms: is a oxidoreductase activity, acting on the CH-OH group of donors, NAD or NADP as acceptor
